ITGAX
Homo sapiens, Harmonizome dataset Pathway Commons Protein-Protein Interactions

integrin, alpha X (complement component 3 receptor 4 subunit). This gene encodes the integrin alpha X chain protein. Integrins are heterodimeric integral membrane proteins composed of an alpha chain and a beta chain. This protein combines with the beta 2 chain (ITGB2) to form a leukocyte-specific integrin referred to as inactivated-C3b (iC3b) receptor 4 (CR4). The alpha X beta 2 complex seems to overlap the properties of the alpha M beta 2 integrin in the adherence of neutrophils and monocytes to stimulated endothelium cells, and in the phagocytosis of complement coated particles. Two transcript variants encoding different isoforms have been found for this gene. [provided by RefSeq, Nov 2013] (NCBI Entrez Gene Database, 3687)

Link: http://www.ncbi.nlm.nih.gov/gene/3687
Set type: interacting protein
Association: protein-protein associations from low-throughput or high-throughput protein-protein interaction data
Measurement: association by data aggregation

Genes (5):
- C3 (complement C3)
- FCER2 (Fc epsilon receptor II)
- FYN (FYN proto-oncogene, Src family tyrosine kinase)
- ITGB2 (integrin subunit beta 2)
- JAM3 (junctional adhesion molecule 3)
